Organism: Homo sapiens
Source: Probes & Drugs

Targets (5):
- MAPT (microtubule associated protein tau): biochemical pActivity 5.0
- GAA (alpha glucosidase): biochemical pActivity 4.95
- LMNA (lamin A/C): biochemical pActivity 4.45
- RORC (RAR related orphan receptor C): biochemical pActivity 4.45
- KDM4E (lysine demethylase 4E): biochemical pActivity 4.55

Compound: PD232415
